# MP_ABNORMAL_THYMUS_TOPOLOGY

Organism: Mus musculus
Source: MSigDB 2026.2.Mm, Mammalian Phenotype Ontology

abnormal position of the primary lymphoid organ that is required for maturation of T cells and secretion of thymosins, hormones that stimulate the development of antibodies

Members (12):
Atg16l1, H13, B9d2, Sh3pxd2a, Tulp4, Psph, Prmt7, Gas2l2, Brd2, Cfap53, Morc2a, Col4a2

Exact source: MP:0013936
